Organism: Homo sapiens
Source: GTRD 20.06
Method: at least one ChIP-seq meta-cluster of the factor in the promoter, -1000 to +100 bp from the transcription start site

Bound genes (8):
- ENSG00000197182
- LOC100289091 (ATP synthase membrane subunit g pseudogene)
- TOM1 (target of myb1 membrane trafficking protein)
- LINC00330 (long independently transcribed non-coding RNA 330)
- ENSG00000280429
- ENSG00000241990
- BCL7C (BAF chromatin remodeling complex subunit BCL7C)
- FBXO44 (F-box protein 44)

Factor: ZNF544 (zinc finger protein 544)
